# protein localization to mitotic actomyosin contractile ring

Organism: Candida parapsilosis CDC317
Source: Gene Ontology annotations
Aspect: biological process
Evidence codes: IEA electronic annotation

Any protein localization to actomyosin contractile ring that is involved in mitotic cytokinesis.

Genes annotated directly (1):
- BNI1 (formin): acts upstream of or within, IEA

Identifier: GO:1904498
Synonyms: protein localisation to actomyosin contractile ring involved in cytokinesis after mitosis; protein localisation to actomyosin contractile ring involved in mitotic cytokinesis; protein localization to actomyosin contractile ring involved in cytokinesis after mitosis; protein localization to actomyosin contractile ring involved in mitotic cytokinesis
Parent terms: is a protein localization to actomyosin contractile ring; part of mitotic cytokinesis
